PMC7248305 F2
Homo sapiens, Enrichr library PFOCR Pathways 2023

Study: PMC7248305
Set type: genes read from a pathway figure of a published paper
Resource: https://pfocr.wikipathways.org/

Genes (9):
TLR7 COIL IL4 IRF9 STAT2 IRF7 CD4 STAT1 MAVS
